microRNA set: heme export (GO:0097037)
Species: Mus musculus
Database: miEAA, GO Annotations indirect mature

microRNAs (4):
mmu-miR-466q mmu-miR-19b-3p mmu-miR-654-3p mmu-miR-301b-3p
